Organism: Homo sapiens
Source: Harmonizome dataset GO Biological Process Annotations 2015
Set type: biological process

Genes (6):
TP53INP1, CDKN1B, BNIP3, LAMP1, CDKN2D, CTSV

Gene set: autophagic cell death
A form of programmed cell death that is accompanied by macroautophagy, which is characterized by the sequestration of cytoplasmic material within autophagosomes for bulk degradation by lysosomes. Autophagic cell death is characterized by lack of chromatin condensation, massive vacuolization of the cytoplasm, and accumulation of (double-membraned) autophagic vacuoles, with little or no uptake by phagocytic cells. (Gene Ontology, GO_0048102)
Link: http://amigo.geneontology.org/amigo/term/GO:0048102
